ankyloblepharon-ectodermal defects-cleft lip/palate syndrome
Xenopus tropicalis, Alliance of Genome Resources disease annotations

An ectodermal dysplasia that is characterized by ankyloblepharon filiforme adnatum and cleft lip and palate, and that has material basis in heterozygous mutation in the tumor protein p63 (TP63) gene on chromosome 3q27.

Identifier: DOID:0090119
Synonyms: AEC syndrome; ANKYLOBLEPHARON-ECTODERMAL DEFECTS-CLEFT LIP/PALATE; Ankyloblepharon-Ectodermal Defects-Cleft Lip and Palate Syndrome; Ankyloblepharon-Ectodermal Defects-Cleft Lip-Cleft Palate; Hay-Wells syndrome; Hay-Wells syndrome dominant form
Parent terms: is a autosomal dominant disease; is a ectodermal dysplasia; is a cleft palate; is a Eye Abnormalities; is a cleft lip
Evidence codes: IEA electronic annotation

Associated genes (1):
- tp63 (tumor protein p63): implicated via orthology, IEA based on TP63 (Hsa), Trp63 (Mmu)
